Organism: Homo sapiens
Source: miEAA, TransmiR Transcription factors precursor

microRNAs (28):
hsa-let-7e hsa-mir-10396a hsa-mir-1203 hsa-mir-125a hsa-mir-145 hsa-mir-181a-2 hsa-mir-181b-2 hsa-mir-27a hsa-mir-30d hsa-mir-3175 hsa-mir-3193 hsa-mir-33b hsa-mir-3648-2 hsa-mir-3680-2 hsa-mir-4435-1 hsa-mir-4435-2 hsa-mir-4485 hsa-mir-4699 hsa-mir-4768 hsa-mir-5003 hsa-mir-548a-3 hsa-mir-5684 hsa-mir-663a hsa-mir-6775 hsa-mir-6777
hsa-mir-7706 hsa-mir-96 hsa-mir-99b

microRNA set: SMAD2
